microRNA set: response to cocaine (GO:0042220)
Species: Mus musculus
Database: miEAA, GO Annotations indirect mature

microRNAs (64):
- mmu-let-7b-5p
- mmu-let-7d-5p
- mmu-miR-1192
- mmu-miR-124-3p
- mmu-miR-132-3p
- mmu-miR-136-5p
- mmu-miR-149-5p
- mmu-miR-15a-5p
- mmu-miR-17-5p
- mmu-miR-181a-5p
- mmu-miR-188-5p
- mmu-miR-1958
- mmu-miR-19b-3p
- mmu-miR-210-3p
- mmu-miR-22-3p
- mmu-miR-223-3p
- mmu-miR-24-3p
- mmu-miR-26a-5p
- mmu-miR-2861
- mmu-miR-297a-5p
- mmu-miR-297b-5p
- mmu-miR-297c-5p
- mmu-miR-301b-3p
- mmu-miR-3065-5p
- mmu-miR-30a-5p
- mmu-miR-30b-5p
- mmu-miR-30c-5p
- mmu-miR-30d-5p
- mmu-miR-30e-5p
- mmu-miR-324-3p
- mmu-miR-329-3p
- mmu-miR-340-5p
- mmu-miR-344f-5p
- mmu-miR-3572-3p
- mmu-miR-362-3p
- mmu-miR-362-5p
- mmu-miR-370-3p
- mmu-miR-384-5p
- mmu-miR-466d-5p
- mmu-miR-466f-3p
- mmu-miR-466h-5p
- mmu-miR-466i-3p
- mmu-miR-466i-5p
- mmu-miR-466j
- mmu-miR-466k
- mmu-miR-466l-5p
- mmu-miR-466m-3p
- mmu-miR-466m-5p
- mmu-miR-466n-5p
- mmu-miR-466o-3p
- mmu-miR-467f
- mmu-miR-495-3p
- mmu-miR-5101
- mmu-miR-666-3p
- mmu-miR-669f-3p
- mmu-miR-669m-5p
- mmu-miR-696
- mmu-miR-741-3p
- mmu-miR-743a-3p
- mmu-miR-743b-3p
- mmu-miR-7b-5p
- mmu-miR-802-5p
- mmu-miR-9-5p
- mmu-miR-99b-5p
